Circo-like virus-Brazil hs1 putative Rep protein (gene: ORF3)
Homo sapiens, Enrichr library Virus-Host PPI P-HIPSTer 2020

Set type: human proteins that interact, or are predicted to interact, with a virus or viral protein
Resource: http://phipster.org/

Genes (42):
- RAD23B (RAD23 nucleotide excision repair protein B)
- TARS1 (threonyl-tRNA synthetase 1)
- SFN (stratifin)
- RBL2 (RB transcriptional corepressor like 2)
- UBC (ubiquitin C)
- B2M (beta-2-microglobulin)
- YWHAZ (tyrosine 3-monooxygenase/tryptophan 5-monooxygenase activation protein zeta)
- SUMO1 (small ubiquitin like modifier 1)
- CDK2 (cyclin dependent kinase 2)
- FN1 (fibronectin 1)
- APP (amyloid beta precursor protein)
- ATM (ATM serine/threonine kinase)
- VCP (valosin containing protein)
- ELAVL1 (ELAV like RNA binding protein 1)
- STAT3 (signal transducer and activator of transcription 3)
- BRCA1 (BRCA1 DNA repair associated)
- YWHAH (tyrosine 3-monooxygenase/tryptophan 5-monooxygenase activation protein eta)
- ARHGEF4 (Rho guanine nucleotide exchange factor 4)
- CSNK2A1 (casein kinase 2 alpha 1)
- DYNLL1 (dynein light chain LC8-type 1)
- RB1 (RB transcriptional corepressor 1)
- YWHAG (tyrosine 3-monooxygenase/tryptophan 5-monooxygenase activation protein gamma)
- TRIM28 (tripartite motif containing 28)
- SQSTM1 (sequestosome 1)
- CUL3 (cullin 3)
- CTNNB1 (catenin beta 1)
- STAT1 (signal transducer and activator of transcription 1)
- SRC (SRC proto-oncogene, non-receptor tyrosine kinase)
- NPM1 (nucleophosmin 1)
- EGFR (epidermal growth factor receptor)
- PFAS (phosphoribosylformylglycinamidine synthase)
- GRB2 (growth factor receptor bound protein 2)
- YWHAE (tyrosine 3-monooxygenase/tryptophan 5-monooxygenase activation protein epsilon)
- YWHAB (tyrosine 3-monooxygenase/tryptophan 5-monooxygenase activation protein beta)
- YWHAQ (tyrosine 3-monooxygenase/tryptophan 5-monooxygenase activation protein theta)
- UBD (ubiquitin like modifier D)
- EZR (ezrin)
- PAICS (phosphoribosylaminoimidazole carboxylase and phosphoribosylaminoimidazolesuccinocarboxamide synthase)
- SUMO2 (small ubiquitin like modifier 2)
- MSN (moesin)
- VCAM1 (vascular cell adhesion molecule 1)
- RBL1 (RB transcriptional corepressor like 1)
